# neuromuscular disease

Organism: Homo sapiens
Source: GenCC gene-disease validity submissions

Genes (4):
- DCAF13 (DDB1 and CUL4 associated factor 13): limited (autosomal recessive, PanelApp Australia) PMID:36797467
- PLEKHG5 (pleckstrin homology and RhoGEF domain containing G5): definitive (autosomal recessive, ClinGen) PMID:17564964 PMID:23777631
- RAPSN (receptor associated protein of the synapse): definitive (autosomal recessive, Ambry Genetics)
- TRPV4 (transient receptor potential cation channel subfamily V member 4): definitive (autosomal dominant, ClinGen) PMID:18587396 PMID:20037586; strong (autosomal dominant, PanelApp Australia)

Identifier: MONDO:0019056
